Interleukin-12 alpha (IL12A)
Therapeutic Target Database, successful target

Gene: IL12A
Synonyms: NKSF1; NKSF; NK cell stimulatory factor chain 1; NK cell stimulatory factor; Interleukin-12 subunit alpha; IL-12A; IL-12 subunit p35; IL-12; Cytotoxic lymphocyte maturation factor 35 kDa subunit; CLMF p35
Class: Cytokine: interleukin
Function: Cytokine that can act as a growth factor for activated T and NK cells, enhance the lytic activity of NK/lymphokine-activated killer cells, and stimulate the production of IFN-gamma by resting PBMC.

Drugs by highest clinical status
Approved: Mirikizumab (inhibitor); Ustekinumab
Phase 2: STA-5326 (inhibitor)
